Organism: Rattus norvegicus
Source: Gene Ontology annotations
Aspect: molecular function
Evidence codes: ISO sequence orthology

Genes annotated directly (1):
- Txnrd1: enables, ISO

GO term: methylselenol reductase activity
Catalysis of the reaction: NADPH + H+ + CH3SeOH = NADP+ + CH3SeH + H2O.
Identifier: GO:0098625
Parent terms: is a oxidoreductase activity, acting on NAD(P)H
